Organism: Homo sapiens
Source: miEAA, GO Annotations indirect mature

microRNAs (99):
- hsa-miR-6810-3p
- hsa-miR-6876-3p
- hsa-miR-302e
- hsa-miR-6748-3p
- hsa-miR-6805-3p
- hsa-miR-331-3p
- hsa-miR-6857-5p
- hsa-miR-1228-3p
- hsa-miR-372-3p
- hsa-miR-590-3p
- hsa-miR-1197
- hsa-miR-301a-3p
- hsa-miR-106a-5p
- hsa-miR-1468-3p
- hsa-miR-519b-3p
- hsa-miR-302c-3p
- hsa-miR-654-5p
- hsa-miR-3924
- hsa-miR-3912-5p
- hsa-miR-454-3p
- hsa-miR-5691
- hsa-miR-302b-3p
- hsa-miR-301b-3p
- hsa-miR-626
- hsa-miR-124-3p
- hsa-miR-20a-5p
- hsa-miR-6769b-5p
- hsa-miR-19a-3p
- hsa-miR-548x-5p
- hsa-miR-92a-2-5p
- hsa-miR-3529-5p
- hsa-miR-129-5p
- hsa-miR-370-3p
- hsa-miR-8055
- hsa-miR-339-5p
- hsa-miR-302a-3p
- hsa-miR-302d-3p
- hsa-miR-519c-3p
- hsa-miR-21-5p
- hsa-miR-190a-3p
- hsa-miR-4803
- hsa-miR-6757-3p
- hsa-miR-541-3p
- hsa-miR-19b-3p
- hsa-miR-20b-5p
- hsa-miR-548g-5p
- hsa-miR-3666
- hsa-miR-624-3p
- hsa-miR-6134
- hsa-miR-4451
- hsa-miR-6769a-5p
- hsa-miR-3714
- hsa-miR-4295
- hsa-miR-656-3p
- hsa-miR-548aj-5p
- hsa-miR-335-3p
- hsa-miR-520d-3p
- hsa-miR-3134
- hsa-miR-512-3p
- hsa-miR-520e-3p
- hsa-miR-192-5p
- hsa-miR-520a-3p
- hsa-miR-520c-3p
- hsa-miR-605-5p
- hsa-miR-6893-3p
- hsa-miR-1277-5p
- hsa-miR-130a-3p
- hsa-miR-6864-3p
- hsa-miR-431-5p
- hsa-miR-3185
- hsa-miR-17-5p
- hsa-miR-4650-3p
- hsa-miR-130b-3p
- hsa-miR-6773-3p
- hsa-miR-519d-3p
- hsa-miR-491-5p
- hsa-miR-4668-3p
- hsa-miR-379-5p
- hsa-miR-4517
- hsa-miR-526b-3p
- hsa-miR-373-3p
- hsa-miR-3672
- hsa-miR-548aw
- hsa-miR-520b-3p
- hsa-miR-93-5p
- hsa-miR-605-3p
- hsa-miR-6801-3p
- hsa-miR-92a-3p
- hsa-miR-1246
- hsa-miR-8059
- hsa-miR-4775
- hsa-miR-5011-5p
- hsa-miR-106b-5p
- hsa-miR-548f-5p
- hsa-miR-4471
- hsa-miR-519a-3p
- hsa-miR-4450
- hsa-miR-548c-3p
- hsa-miR-4524a-3p

microRNA set: principal sensory nucleus of trigeminal nerve development (GO:0021740)
